Compound: Kinome_2340
Species: Homo sapiens
Database: DSigDB
Evidence: kinase inhibitor profiling, Roche panel

Targets (1):
- ROCK1 (Rho associated coiled-coil containing protein kinase 1): Ki 3.98107 nM
